Organism: Homo sapiens
Source: Harmonizome dataset HMDB Metabolites of Enzymes
Set type: metabolite
Association: protein-metabolite associations by manual literature curation
Measurement: association by literature curation

Genes (34):
APOA1, APOA4, APOA5, APOB, APOC3, APOE, CD36, CEL, CES1, CETP, CPT1A, CPT1B, CPT2, DGAT1, DGAT2, LIPA, LIPC, LIPE, LIPF, LIPG, LPL, MGLL, MOGAT1, MOGAT2, MOGAT3,
MTTP, P4HB, PLB1, PNLIP, PNLIPRP1, PNLIPRP2, PNPLA3, PNPLA4, SLC27A1

Gene set: TG(18:1(11Z)/22:5(7Z,10Z,13Z,16Z,19Z)/22:6(4Z,7Z,10Z,13Z,16Z,19Z))
Link: http://www.hmdb.ca/metabolites/HMDB49658
